Organism: Homo sapiens
Source: MSigDB 2026.2.Hs, GO biological process

Members (8):
ATR, HSP90AB1, PTGES3, HSP90AB3P, ATM, NVL, HSP90AA1, NAF1

Set: GOBP_TELOMERASE_HOLOENZYME_COMPLEX_ASSEMBLY
telomerase holoenzyme complex assembly
Exact source: GO:1905323
